Phenotype: arteriosclerosis
Species: Rattus norvegicus
Database: Rat Genome Database, Mammalian Phenotype annotations
Description: thickening, hardening and/or loss of elasticity of the walls of arteries
Identifier: MP:0003991
Synonyms: arterial sclerosis; vascular sclerosis
Parent terms: is a abnormal artery morphology

Genes whose perturbation gives this phenotype (1):
- Lepr (leptin receptor): PMID:10901178
